# LMX1A (LIM homeobox transcription factor 1 alpha)

Organism: Homo sapiens
Source: DoRothEA, low-confidence levels D and E
Confidence scale: A (highest, curated) to E (lowest, predicted from motifs or co-expression)

Confidence E, positive mode of regulation (159):
NAV2 MKRN2OS ATF7IP2 RS1 TAS2R30 TNRC18 ARHGEF18 VPS53 UBE4B TRIM22 SH3KBP1 PRELID3A SDF2L1 OSGEP TAS2R10 MPDZ MED15 HDAC9 MYO15A NSD2 ITGAE PCGF3 CLECL1 RBBP9 SOSTDC1
DEFB107B ACER2 RPGRIP1 MLLT10 MARCHF11 EIF2AK1 TBL1X MYH8 CFAP61 CENPB OR10A4 TRIM6 MACROD2 ADD1 LITAF FRMD4A TMEM221 KLRK1 GLOD4 SLCO1B1 MEIOB IGSF21 BZW2 SLCO1B7 ABCC9
COMP CENPV METTL3 FBXW10B SORCS2 EPB41L3 RAD51AP2 NME4 RBFOX1 ADGRE2 PSMG4 WASHC1 PTX4 EBLN1 KLRB1 BFAR BRD10 WNK1 RPS7 PPARG GPER1 SLCO1A2 OR4K2 CLEC17A TGIF1
OR51B4 ZNF232 TMEM236 TAS2R19 PRB1 ZNF714 TENT4A ANGPTL6 FAM107B RPS15A REXO1 SERGEF AKAP17A MPV17L ZNF431 WIPI2 RNF207 SDHA BTBD10 PDYN TMEM184A RGS12 LDAH CLEC4D ARHGEF10L
RANBP9 PZP MIR1915HG VWF CRMP1 IRX4 MAK CASZ1 DYRK4 ASB11 DHRS7C TBC1D5 OR52N4 SIRPB2 LMO1 LIPI CD320 BNC2 MYH4 FOCAD MTHFR ELAC2 SREBF1 KANK1 CLEC7A
RAF1 PCM1 GJB6 ATG7 SLC15A5 FAM234B RFTN1 OR7C2 STIM1 PLEKHA5 LPCAT3 SLCO1B3 KIAA0753 SERPINB9 TFAP2A TAS2R50 ZNF317 ZNF729 CCDC116 SLC52A1 FCER2 MID1 FBXW10 AICDA AMELY
APEX1 EIF4G3 UTY C3AR1 UPF2 RBMY1F ADARB2 KAT14 ZSCAN10
